gastrinoma
Homo sapiens, Alliance of Genome Resources disease annotations

A neuroendocrine tumor that results in an overproduction of gastric acid.

Identifier: DOID:5577
Synonyms: gastrin cell tumour; Gastrinomas; Gastrin Producing Tumor; Gastrin-Producing Tumors; gastrin secreting tumor; malignant gastrinoma
Parent terms: is a neuroendocrine tumor; is a pancreatic endocrine carcinoma
Child terms with annotated genes: duodenal gastrinoma (1)
Evidence codes: IAGP association of genotype and phenotype; IEP expression pattern

Associated genes (5):
- IGF1R (insulin like growth factor 1 receptor): marker, IEP PMID:15867218
- MEN1 (menin 1): implicated, IAGP PMID:15944766
- MET (MET proto-oncogene, receptor tyrosine kinase): marker, IEP PMID:12114431
- MGMT (O-6-methylguanine-DNA methyltransferase): implicated, IAGP PMID:17278096
- SLC2A2 (solute carrier family 2 member 2): marker, IEP PMID:8421107; IEP PMID:12114701
